Organism: Bos taurus
Source: Gene Ontology annotations
Aspect: biological process
Further genes annotated only to more specific terms: 784
Evidence codes: IEA electronic annotation

Genes annotated directly (2):
- INHA (inhibin subunit alpha): involved in, IEA
- PTEN (phosphatase and tensin homolog): involved in, IEA

GO term: negative regulation of cell communication
Any process that decreases the frequency, rate or extent of cell communication. Cell communication is the process that mediates interactions between a cell and its surroundings. Encompasses interactions such as signaling or attachment between one cell and another cell, between a cell and an extracellular matrix, or between a cell and any other aspect of its environment.
Identifier: GO:0010648
Parent terms: is a regulation of cell communication; is a negative regulation of cellular process
Regulates: negatively regulates cell communication
Child terms with annotated genes: negative regulation of signal transduction (755); negative regulation of hormone secretion (20); negative regulation of synaptic transmission (11); negative regulation of transmission of nerve impulse (2); negative regulation of Wnt protein secretion (1)
